# s1p2

Organism: Homo sapiens
Source: Harmonizome dataset GeneRIF Biological Term Annotations
Set type: biological term
Association: gene-biological term associations from literature-supported statements describing functions of genes
Measurement: association by literature curation

Genes (14):
ACTA2, CCL5, CCN2, FGF2, PTGS2, RAC1, RHOA, S1PR1, S1PR2, S1PR3, S1PR4, S1PR5, SPHK1, SPHK2
